Organism: Homo sapiens
Source: DSigDB
Evidence: ChEMBL activity

Targets (3):
- CYP2D6 (cytochrome P450 family 2 subfamily D member 6 (gene/pseudogene)): AC50 1258.93 nM; Potency 1258.9 nM; Potency 3981.1 nM; AC50 3981.07 nM
- CYP3A4 (cytochrome P450 family 3 subfamily A member 4): AC50 5011.87 nM; Potency 5011.9 nM
- TP53 (tumor protein p53): Potency 12589.3 nM

Compound: CHEMBL441765
